GO term: post-translational protein targeting to endoplasmic reticulum membrane
Species: Homo sapiens
Database: Gene Ontology annotations
Description: The targeting of proteins to a membrane that occurs after their translation. Some secretory proteins exhibit posttranslational transport into the endoplasmic reticulum (ER) lumen: they are synthesized in their entirety on free cytosolic ribosomes and then released into the cytosol, where they are bound by chaperones which keep them in an unfolded state, and subsequently are translocated across the ER membrane.
Identifier: GO:0006620
Synonyms: posttranslational endoplasmic reticulum membrane targeting; posttranslational endoplasmic reticulum protein-membrane targeting; posttranslational protein endoplasmic reticulum membrane targeting; posttranslational protein targeting to endoplasmic reticulum membrane; posttranslational protein targeting to ER membrane; SRP-independent endoplasmic reticulum protein-membrane targeting
Parent terms: is a protein targeting to membrane; is a protein targeting to ER
Child terms with annotated genes: post-translational protein targeting to membrane, translocation (11)
Aspect: biological process
Evidence codes: IBA biological aspect of ancestor; IDA direct assay; IEA electronic annotation; IMP mutant phenotype

Genes annotated directly (10):
- BAG6 (BAG cochaperone 6): involved in, IDA PMID:25535373
- CHMP4A (charged multivesicular body protein 4A): involved in, IMP (has input EGFR; has input NTRK1) PMID:21975012
- CHMP4B (charged multivesicular body protein 4B): involved in, IMP (has input EGFR; has input APP; has input GRIN1) PMID:21975012
- GET4 (guided entry of tail-anchored proteins factor 4): involved in, IDA PMID:25535373
- SEC61A1 (SEC61 translocon subunit alpha 1): acts upstream of or within, IMP PMID:22375059
- SEC62 (SEC62 preprotein translocation factor): acts upstream of or within, IMP PMID:22375059
- SEC63 (SEC63 protein translocation regulator): acts upstream of or within, IMP PMID:22375059 | involved in, IBA; IEA
- SGTA (small glutamine rich tetratricopeptide repeat co-chaperone alpha): involved in, IBA
- SGTB (small glutamine rich tetratricopeptide repeat co-chaperone beta): involved in, IBA
- UBL4A (ubiquitin like 4A): involved in, IDA PMID:25535373; IEA; IBA

Complexes and other annotated entities (1):
- BAT3 complex: involved in, IDA PMID:25535373

Further genes annotated to more specific terms (8):
HSPA5, SEC61A2, SEC61B, SEC61G, SSR1, SSR2, SSR3, SSR4
